Organism: Homo sapiens
Source: miEAA, GO Annotations indirect mature

microRNAs (68):
- hsa-miR-101-3p
- hsa-miR-10b-5p
- hsa-miR-1277-3p
- hsa-miR-1277-5p
- hsa-miR-129-5p
- hsa-miR-139-3p
- hsa-miR-139-5p
- hsa-miR-144-3p
- hsa-miR-146a-5p
- hsa-miR-181a-5p
- hsa-miR-1827
- hsa-miR-190a-3p
- hsa-miR-200b-3p
- hsa-miR-200c-3p
- hsa-miR-204-5p
- hsa-miR-211-5p
- hsa-miR-219b-3p
- hsa-miR-23b-3p
- hsa-miR-24-3p
- hsa-miR-27b-3p
- hsa-miR-296-5p
- hsa-miR-302f
- hsa-miR-30a-3p
- hsa-miR-30a-5p
- hsa-miR-30b-5p
- hsa-miR-30c-5p
- hsa-miR-30d-5p
- hsa-miR-30e-5p
- hsa-miR-326
- hsa-miR-335-3p
- hsa-miR-34a-5p
- hsa-miR-34b-3p
- hsa-miR-34c-5p
- hsa-miR-3613-3p
- hsa-miR-363-3p
- hsa-miR-410-3p
- hsa-miR-4252
- hsa-miR-448
- hsa-miR-449a
- hsa-miR-4537
- hsa-miR-4722-5p
- hsa-miR-4728-3p
- hsa-miR-4755-5p
- hsa-miR-4768-3p
- hsa-miR-4793-5p
- hsa-miR-5006-3p
- hsa-miR-5011-5p
- hsa-miR-5088-3p
- hsa-miR-515-5p
- hsa-miR-5196-3p
- hsa-miR-519d-5p
- hsa-miR-519e-5p
- hsa-miR-5694
- hsa-miR-5695
- hsa-miR-5700
- hsa-miR-582-5p
- hsa-miR-623
- hsa-miR-627-3p
- hsa-miR-655-5p
- hsa-miR-665
- hsa-miR-6761-3p
- hsa-miR-6808-5p
- hsa-miR-6840-3p
- hsa-miR-6893-5p
- hsa-miR-9-5p
- hsa-miR-935
- hsa-miR-940
- hsa-miR-943

microRNA set: cardiac chamber formation (GO:0003207)
